microRNA set: GOLM1
Species: Homo sapiens
Database: miEAA, NPInter mature

microRNAs (69):
hsa-miR-106a-3p hsa-miR-106b-3p hsa-miR-1252-5p hsa-miR-128-3p hsa-miR-1291 hsa-miR-134-5p hsa-miR-142-3p hsa-miR-145-3p hsa-miR-146a-3p hsa-miR-146b-3p hsa-miR-155-3p hsa-miR-16-1-3p hsa-miR-17-3p hsa-miR-181a-3p hsa-miR-181b-5p hsa-miR-181d-5p hsa-miR-191-3p hsa-miR-2053 hsa-miR-20a-3p hsa-miR-20b-3p hsa-miR-2114-3p hsa-miR-216a-3p hsa-miR-216b-5p hsa-miR-26b-3p hsa-miR-27a-3p
hsa-miR-27b-3p hsa-miR-2861 hsa-miR-30a-3p hsa-miR-30d-3p hsa-miR-30e-3p hsa-miR-31-3p hsa-miR-3118 hsa-miR-3153 hsa-miR-3180-3p hsa-miR-32-3p hsa-miR-320a-3p hsa-miR-320b hsa-miR-320c hsa-miR-320d hsa-miR-33a-3p hsa-miR-3681-3p hsa-miR-372-3p hsa-miR-376c-3p hsa-miR-377-3p hsa-miR-4276 hsa-miR-4282 hsa-miR-4313 hsa-miR-4328 hsa-miR-493-3p hsa-miR-495-3p
hsa-miR-499a-3p hsa-miR-508-3p hsa-miR-513a-3p hsa-miR-513b-5p hsa-miR-519a-3p hsa-miR-519b-3p hsa-miR-519c-3p hsa-miR-519d-3p hsa-miR-520g-3p hsa-miR-520h hsa-miR-526b-3p hsa-miR-550a-5p hsa-miR-561-3p hsa-miR-582-3p hsa-miR-653-5p hsa-miR-668-3p hsa-miR-758-3p hsa-miR-877-3p hsa-miR-93-3p
